microRNA set: MC4R
Species: Homo sapiens
Database: miEAA, miRTarBase mature

microRNAs (1):
hsa-miR-877-5p
